# ATF2 human tf ARCHS4 coexpression

Organism: Homo sapiens
Source: Enrichr library ARCHS4 TFs Coexp
Set type: genes whose expression correlates most with the named gene across public RNA-seq samples
Resource: http://amp.pharm.mssm.edu/archs4

Genes (299):
TCEAL7, APC, ARMCX3, ZNF737, PCM1, STAU2, LRRC7, SPIN3, CEP170, ZFP3, NBDY, KLHL24, BEX1, KIF3A, FBXO11, RP11-33B1.1, TUBB2B, TCF4, ZNF518A, ZNF224, RAB6A, FBXO3, DPYSL2, SMIM15, PABIR2,
NEK1, RTN1, MAP2, HNRNPH2, PYGO1, REEP1, CNR1, ANK2, VN1R108P, CALM2, BLCAP, ACTL6B, CXADR, BBS7, ZNF678, ST8SIA2, TIA1, CDS2, MDFIC, CBX5, KLC1, AC007560.1, NREP, PAK2, EPS15,
RPL7P41, ZBTB35, ZNF248, BEX4, APPL1, ZNF429, SOX11, ZNF300, ATL1, PUM1, NAA35, LDAH, MAPK8, DCC, CADM1, NAP1L3, C6orf163, MAPK10, KLHL9, FAM13C, DAAM1, NRCAM, AC136352.3, TERF2IP, TRIM22,
NPM1P19, SOX4, PRKACB, ENO2, HSPA13, TUBA1A, BACH1, FEZ1, CAND1, THOC2, GRIA2, SYT11, CD200, TTC3, HMGN1, ATP6V0A1, ZNF292, LIN7C, SERINC1, SYT16, RLF, VBP1, KMT2E, RP11-56M3.1, SPIN1,
PGM2L1, RBM18, DCK, ZUP1, ETNK1, KLHL12, TPT1P10, CTNNA2, PJA2, RUFY2, CRMP1, FAM117B, PTPRD, ZDHHC17, SMAD1, RP1-290F12.3, ERLEC1, PKIA, TAGLN3, TRIM2, RP11-1O7.1, WSB1, RIMKLB, RAB3IP, SESTD1,
PCMTD2, KIFAP3, GNAI1, RP11-248C1.3, CDC42SE2, HP1BP3, ZNF253, TOPORS, SCN3B, SYNJ1, ZFP1, RP4-635E18.9, RUNX2, DDX5, ZNF286B, ZNF197, ENAM, FNBP1L, C18orf32, DPYSL5, KCNV1, NOL4L, LATS2, DZIP3, SYT1,
GALNTL5, PNMA2, FSD1L, ZMYM5, PGAP1, SNTG1, GGNBP1, ARB2A, TANK, STX7, PRR14L, TSC22D1, ZDHHC15, ATAT1, GABARAPL2, NHLRC2, TBCK, HSDL1, SHOC2, PNMA8A, N4BP2L2, SSBP2, RP11-1G11.2, TRIM13, RP11-17M15.2,
PIAS1, RP11-244E17.1, NDUFA5, PREPL, ANKIB1, SCHIP1, SCOC, ZNF141, FUBP1, RFX3, ZNF821, GRIA3, PAPOLA, HECTD2, CDH10, ANKRD12, VEZT, STX12, CSNK1A1, OGA, ARL5B, OXR1, FZD3, GRIA1, PCDHB2,
ATAD1, MAP1B, SARAF, GSTA4, MAPK1IP1L, ACTR10, PSPHP1, TMEM106B, C2orf69, PCMTD1, LCORL, FAM217B, TUBB2BP1, CNTN1, FXYD6, RGS17, ZC2HC1A, MAP4K5, ATP6V1A, TMEM35A, RO60, RAB1A, MGAT4A, LLNLF-187D8.1, MORF4L2,
STAMBPL1, PHYHIPL, NOVA1, SRP9, CLASP2, CSRNP3, FAM234B, TNKS, TRIM52, ELAVL4, ZNF699, GABRA3, AMN1, MAGED4B, AC007875.2, TRIM23, CDK17, UBOX5, TUBB2A, WASF1, TRO, CUL3, GABRB3, ABCA17P, YWHAQ,
ZNF22, TUBB3, SLC16A14, GDAP1, RUFY3, STMP1, MRFAP1L1, PPP2R5C, GET1, SPAST, TP53BP1, LNPK, KLHL7, TMED7, RP11-598P20.3, FAM171B, RTN3, MLLT11, KIF21A, SRPK2, STMN1, ZNF140, MORF4L1, RAB18, PFN2,
FAM241B, TOX, INA, MARCHF6, AASDHPPT, VPS13C, UBLCP1, CHMP5, TULP4, BRWD1, ANKRD46, BTF3L4, RAB2A, NKIRAS1, ZNF91, NOL4, CNOT7, GNG2, PAK3, RRAGB, JAKMIP2, LRRC8C, USP11, ATXN10
